GGGGGCA
Gallus gallus, miEAA, miRBase Seed family mature

microRNAs (2):
gga-miR-1606, gga-miR-12284-5p
